DisGeNET
Organism: Homo sapiens
Source: Enrichr
Each entry lists genes associated with a disease.

CTNNB1, ATM, MET, FAH, MAD2L2 (Alpha fetoprotein abnormal)
AAVS1, FKRP, SGCB, EIF3K, SGCA, CAPN3, TUBA1A (Alpha-Sarcoglycanopathies)
ATRX, HBA1, HBA2, MCOPCT1, SOX8, ATR (Alpha-thalassemia/mental retardation syndrome (301040) is an allelic disorder)
COL4A3, COL4A5, COL4A4, MYH9, MPV17 (Alport Syndrome, Autosomal Recessive)
MKKS, DYSF, GHRH, ALMS1, SLC4A5 (Alstrom Syndrome)
DNAH8, CACNA1A, SLC2A1, SLC1A3, ATP1A3, ATP1A2, TBC1D24 (Alternating hemiplegia of childhood)
EGLN1, EPAS1, FLT1, EGLN3, HIF1A, PDK1, VEGFA (Altitude Sickness)
SFTPB, ACD, FOXF1, ANKRD11, STRA6 (Alveolar capillary dysplasia)
BCKDHB, RNU1-4, RNU2-1, RNU1-1, RN5S1@, SNORA73A, AD12 (Alzheimer Disease 12)
SLC24A4, GPR68, WDR72, KLK4, ODAPH, AMELX, MMP20 (Amelogenesis Imperfecta hypomaturation type)
ENAM, ITGB6, LAMB3, AMBN, FAM20A, ACP4 (Amelogenesis imperfecta local hypoplastic form)
CACNB2, DSP, KCNJ8, MAPK8, PRKAR1A, CACNA2D1, KCNA3, FAM20A (Amelogenesis imperfecta nephrocalcinosis)
BCHE, HTR7, GJA1, GRN, HRH3, DRD3 (Amnestic Disorder)
APCS, GSN, NGFR, TTR, RBP4, MPZ, BRCA1 (Amyloid Neuropathies)
GSN, RET, MT1A, NTRK1, IL31RA, APOE, OSMR (Amyloidosis, Primary Cutaneous)
PTPRC, APOA1, APOA1-AS, CD38, B2M, LYZ, FGA (Amyloidosis, familial visceral)
DDX19A, BRD3, SETX, BCYRN1, DDX46, DHX16, RALGDS (Amyotrophic Lateral Sclerosis 4, Juvenile)
CEP126, SNRPN, CPLANE1, STMN1, SMN1, SMN2, SNURF, SOD1 (Amyotrophy, monomelic)
STS, IDH1, PDGFRA, IDH2, APTX (Anaplastic Oligoastrocytoma)
EPO, ERBB2, LCN2, TNF, EPOR (Anemia in malignant neoplastic disease)
MVK, SEC23B, COX4I2, CDIN1, KLF1, RPL26, MAN2A1, GATA1 (Anemia of inadequate production)
G6PD, NT5C3A, TPI1, PKLR, GPI (Anemia, Hemolytic, Congenital Nonspherocytic)
SPTA1, EPB42, SLC4A1, ANK1, SPTB (Anemia, hereditary spherocytic hemolytic)
KIF11, TLX1, AURKA, TRIP13, CKAP5 (Aneuploidy)
ACVRL1, VWF, TEK, FGF2, HIF1A, VEGFA (Angiodysplasia)
ACVRL1, VWF, TEK, FGF2, HIF1A, VEGFA (Angiodysplasia of colon)
FUCA1, MANBA, PTEN, GLA, VEGFA, DCAF7 (Angiokeratoma)
KIT, PIK3CB, PIK3CA, PTEN, PIK3CD, PIK3CG (Angiosarcoma of Soft Tissue)
USP14, NOTCH1, CDKN2A, HRAS, PLCG1, KRAS, TP53 (Angiosarcoma of liver)
MPIG6B, CAD, SC5D, CRIPT, KCNN4, STEAP3 (Anisopoikilocytosis)
UVRAG, RIPK4, RAX, IRF6, RPE65, CKAP4, TP63 (Ankyloblepharon)
MBTPS2, NOG, TRPV3, TNFRSF11B, FGFR2 (Ankylosis)
RECQL4, MYCN, FOXF1, GDF1, IHH, PDX1 (Annular pancreas)
LMNA, B3GLCT, PTPN11, BRAF, RAF1 (Anomalous pulmonary artery)
IRAK1, IRAK4, NOS2, HIF1A, VEGFA (Anoxia-Ischemia, Brain)
IRAK1, IRAK4, NOS2, HIF1A, VEGFA (Anoxia-Ischemia, Cerebral)
IRAK1, IRAK4, NOS2, HIF1A, VEGFA (Anoxic-Ischemic Encephalopathy)
GPR17, CYBB, PLAT, FGF2, SIRT1 (Anterior Cerebral Circulation Infarction)
GPR17, CYBB, PLAT, FGF2, SIRT1 (Anterior Circulation Brain Infarction)
GLE1, PRDX3, VIM, PNPLA6, SMN1, SOD1 (Anterior Horn Cell Disease)
